Organism: Homo sapiens
Source: Enrichr library Rummagene transcription factors
Set type: gene sets mined from supplementary tables of open-access papers
Resource: https://rummagene.com/

Genes (407):
ABLIM3, ACSBG2, ACTA2, ACTN2, AIFM2, ALDH1B1, ALOX15B, ALOX5AP, ALPG, ALPI, ALPP, ALX4, AMPD2, ANKFY1, ANO1, ANXA6, AP5S1, APBA2, APOL1, APOL2, APOL3, APOL4, ARFGEF3, ARHGAP40, ARHGAP44,
ARHGEF19, ARMC9, ARSB, ASB2, ATP1A3, ATP2B2, ATP2C2, ATP8A2, B3GALNT1, B3GNT7, B4GALT7, BAALC, BCAR1, BDNF, BEND7, BMP3, BST2, C1QTNF1, CA7, CAMP, CARD11, CASP4, CASP5, CATSPER1, CCDC102A,
CCDC86, CCL25, CCN5, CCRL2, CD33, CDC14B, CDC14C, CDC42EP1, CDH4, CDKL2, CDYL2, CEBPB, CFAP157, CFAP161, CHPT1, CHRNA2, CHRNB4, CHST3, CHST8, CHSY3, CLDN11, CLDN5, CMTM3, COL14A1, COL6A2,
COL9A2, COPG1, COPS6, CORO1A, CORO1B, CPLX2, CPNE5, CPNE9, CPPED1, CPXM1, CRACR2A, CREM, CSMD1, CSPG4, CSRP1, CTHRC1, CUEDC2, CX3CL1, CXCL1, CXCL2, CXCL3, CYFIP2, CYP24A1, CYTH4, DAB2,
DAP, DDIT4L, DENND2D, DHRS2, DISP2, DMKN, DNAH2, DNPH1, DPYSL4, EFHD2, EI24, EIF3L, EIF4EBP1, EIF6, ELFN1, ELK3, EMILIN2, EML1, EMP3, ENG, ETNK2, ETV5, EXOG, FAHD2A, FAHD2B,
FAIM, FAIM2, FBN1, FBXL18, FDPS, FERMT1, FGFR1, FHAD1, FKBP1A, FKBP1C, FLI1, FLT1, FOSL1, FRMPD2, FRMPD2B, FSD1, GALNT12, GARIN1B, GBX2, GCDH, GCK, GCNT1, GGACT, GGT5, GLB1L2,
GLIPR2, GMIP, GNAO1, GOLM1, GPR132, GPR143, GPR4, GPT2, GRAMD1B, GRIP2, GRM4, GTF3C6, H4C1, H4C11, H4C12, H4C13, H4C14, H4C15, H4C16, H4C2, H4C3, H4C4, H4C5, H4C6, H4C8,
H4C9, HCK, HDX, HEYL, HLCS, HLX, HMBS, HMGB3, HOXA10, HRCT1, HTR1B, ICAM2, IFI35, IFNL1, IFNL2, IFNL3, IFT22, IGDCC3, IGFBP6, IGSF9B, IL16, INA, INHBE, INSC, IQGAP2,
IRAK1, IRAK2, IRF1, ISLR2, ITGA4, ITGB3, ITPR2, IVD, JAM3, KANK3, KCNJ12, KCNJ15, KCNJ18, KCNJ4, KCNQ2, KCNQ3, KIF17, KLK4, LAMB2, LAMC3, LANCL2, LBX1, LGALS3BP, LGALS9, LGALS9B,
LGALS9C, LHX6, LIF, LPAR5, LRRC10B, LZTFL1, MAL, MAP6, MEFV, MEIS2, METRN, MLKL, MMEL1, MOCS1, MPDU1, MRPL52, MTHFD1L, MX1, MX2, MYDGF, NCAM2, NCMAP, NDUFB7, NECTIN3, NELL2,
NFKBIA, NID1, NKX2-1, NLGN1, NLRP3, NME1-NME2, NME2, NME2P1, NOPCHAP1, NPTX2, NPW, NR2F6, NRN1, NTN1, NUDT10, NUDT11, NUDT16L1, NXPH3, OAS2, ODF2, OSBP2, PALM2AKAP2, PAPSS2, PCDHA13, PDE4A,
PDLIM2, PDPN, PEMT, PEX10, PEX5L, PHACTR3, PHC2, PID1, PKIG, PKN1, PLCB2, PLCB4, PMP22, POLR2E, PON3, POU2F2, PPCDC, PPP1R9A, PPP4R4, PREX1, PRLR, PROCR, PRR29, PSTPIP1, PTAFR,
PTGER1, PTGIR, PTPRJ, PTPRN2, PUF60, PUS1, RAB19, RAB42, RANBP17, RAPGEF3, RASGRF2, RASL10B, RBCK1, RFC2, RFPL1, RFPL2, RFPL3, RFPL4A, RFPL4AL1, RGS17, RGS3, RGS7, RHOH, RIC3, RIPOR2,
RNF157, RPL36, RPL3L, RPS6KA2, SACS, SAMD13, SARDH, SCYL1, SEMA3B, SERPINA1, SERPINE2, SERPING1, SH2D2A, SHISA4, SIGLEC6, SIL1, SLC16A9, SLC26A2, SLC2A10, SLC30A2, SLC39A4, SLC44A3, SLC4A3, SLC4A4, SLC52A3,
SLCO4C1, SLFN12, SLFN12L, SMS, SMTNL2, SORCS3, SPARC, SPDEF, SPHK2, SPNS3, SPTB, SRCIN1, SRPX, SSC4D, STMN3, STXBP5L, SYNPO, TAGLN3, TENM4, TGFA, TGFB1I1, TGM2, TIE1, TLDC2, TM6SF2,
TMEFF2, TMEM139, TMEM220, TMEM231, TNF, TNIP1, TNS3, TOMM40L, TRAPPC5, TRPC4, TRPV2, TSPAN11, TSPAN33, TSPYL5, TXNDC11, UBE2F, UBXN11, UCN, UCP2, UNC5D, UNC93B1, VAV1, VOPP1, VPS25, WDR4,
WFS1, WNT10B, WSCD1, ZBP1, ZNF423, ZNF582, ZNF853

Gene list: PMC6438015-13148 2019 651 MOESM7 ESM.xlsx-Sheet1-Table S2 Genes Exhibiting Both Significantly Increased Promoter Methylation And Significantly Lowered Expression In CRISPR TET2-KO Cells TET2
Study: PMC6438015
